# longissimus

Organism: Homo sapiens
Source: Harmonizome dataset TISSUES Text-mining Tissue Protein Expression Evidence Scores
Set type: tissue
Association: protein-tissue associations from automated text-mining of biomedical literature
Measurement: association by text-mining

The intermediate division of the sacrospinalis muscle that consists of the longissimus capitis, longissimus cervicis, and longissimus thoracis :also: any of these three muscles. (BRENDA Tissue and Enzyme Source Ontology, BTO_0001648)

Genes (384):
CAST, CAPN2, MB, GH1, PIGM, SCD, TNNT2, TTN, NEB, IFI30, FASN, MSTN, FABP4, MYH6, CS, IDH2, CAPN3, ACACA, MYH1, IGF1, CAPN1, USP43, CTSB, CCDC158, MYL11,
REXO2, HADH, AKIRIN2, SREBF1, PDHB, PFKM, CTSS, PYGM, LINGO4, PYGB, PYGL, DNAH8, NCAPG, CLIC5, GHR, INS, ACBD6, ZFPM1, G6PD, RPL27A, MYBPC1, PPARG, INSIG1, DACH2, KNL1,
CRX, MYL12B, DGAT2, MYBPH, ELOVL7, NIP7, ETNPPL, RYR1, PHB2, FTO, TRDN, GEN1, INPP5J, ZC3H11A, UCP3, EIF4EBP1, CHKB, RPS6, DGAT1, PPARGC1A, DNTTIP1, MYOZ3, MYOG, MYOZ1, MGAM,
ZFP62, EIF4G1, TNNI2, CARNS1, AGPAT5, PRKAG1, MYL1, PRKAR2A, FBXO40, HSPB1, CHCHD7, DNAJA1, PRKAA1, TNNC2, MYF5, SFXN1, SLC25A11, TPM2, ACSM1, NCBP2, ELOVL6, SLC12A4, EIF4E, BLOC1S4, MTOR,
PSIP1, TPM1, GPAM, PAQR3, UCP2, ZNF92, GBP5, THRSP, PKM, TNNI1, MLC1, NAA20, IGFBP3, FABP3, HSFX1, HSFX2, LPL, LEP, MYF6, BTG2, MBD1, ELOVL2, PLIN2, SORBS1, PPP1R3B,
UBE2E2, GPX1, BCAT1, PPARA, ZNF484, TMOD4, IFI6, RAB7A, BCAT2, EEF1A2, LDHB, IGF1R, PKLR, ATP6V1C1, GPX4, TPM3, COX11, GOT2, LDHA, PLAAT3, CSRP3, LIPE, GPX5, MYOZ2, PDLIM3,
SLC25A5, IGF2, ABHD2, MYL12A, OLFML3, FBXO32, HAT1, HIBADH, CAPZB, MYEF2, CHRFAM7A, FADS2, ARPP19, SCCPDH, EEF2, AK7, TNNT1, FABP5, ATP13A1, MGLL, TOP2B, PNPLA2, MEF2D, RPS9, ADAM2,
IGF2R, PLA2G15, ALKBH1, RPS18P12, SLC25A12, PRPF3, RPS18, BAG2, ACSM2A, ACLY, MYH8, CKMT2, PPAN, MATR3, S1PR1, ARF4, ZNF384, MYOD1, YIPF1, MDH2, MEF2C, MANBA, LINS1, PPP1R3A, PFKP,
DYSF, MDH1, ACOX1, PLAC8, ZCCHC7, CSN1S1, MBOAT2, MEF2A, SLC25A6, TES, FDFT1, TEAD1, RRAD, PPP1CB, AASS, TPI1, IGFBP5, PFKL, BMP1, ACADM, SDHD, LAMB1, COL9A1, WNT10B, MYH3,
CMKLR2, G0S2, CAPNS1, DAND5, PID1, PRDX2, OBSCN, DENND2B, DLK1, PPP3CA, BMPER, CFL2, CRAT, ACSL4, INSC, FRZB, DNPH1, HDX, MFRP, EYA2, ELOVL5, KCNIP4, PDE1B, PMCH, CACNA1F,
SLC25A4, HADHA, ZSCAN1, AK1, RBFOX1, ZNF423, PIK3C2A, DLST, ANGPTL4, IRX6, CEBPB, LBX1, STX1B, LOX, MBTPS2, SIX1, VCL, SCD5, GZMH, MXI1, ATP5F1B, OCA2, ART3, ADRB3, PERP,
NID2, GAPDH, GREB1, CYTL1, INSIG2, PER1, ALB, EHHADH, FSTL1, TSPAN7, RAB2A, GPX3, SEMA3C, ADRB2, BTG3, DES, CKM, AMY2A, IGFBP2, SLCO2A1, HP, SLC25A18, FOXO1, CD36, PCTP,
SLC2A1, AGL, MZF1, BAG1, HSPA4, EWSR1, IRX3, RASGRF1, HPR, SOX8, PON3, TXNRD2, ACTA1, CARD9, NNAT, CTNNA1, PHF20, UBTF, SPTBN1, THRA, SLC27A1, TFAM, TRIB3, SIX6, MAEA,
THRB, ASPH, PRNP, SLC25A17, MSRA, NCR3, IFITM2, SIX2, NR2F2, MLXIPL, HSPA5, PER3, APP, ACO2, S100A4, SLC8A1, CTSA, PTPRF, MYH2, FGF6, GYG1, FFAR2, UHRF1, MANF, TSKU,
CHIA, CHMP2A, PARK7, SMPD1, UTS2R, LST1, RIPK2, SNORA29, LPIN1, AMPD1, FSCN1, LDHAL6B, RPL13A, YAP1, SLC38A2, SFRP4, CKMT1A, CHD4, SNAI2, SIX4, IL31RA, SLC25A20, TTPA, INSR, MATN3,
ACSL1, SDHA, APOA5, TFR2, ACVR1, CKMT1B, PLS1, UGP2, PON2
